# Premenstrual Dysphoric Disorder

Organism: Homo sapiens
Source: Harmonizome dataset DisGeNET Gene-Disease Associations
Set type: disease
Association: gene-disease associations curated from genetic association studies
Measurement: genetic association by data aggregation from genome-wide association and other genetic association studies

Genes (12):
TSPAN31 PRB1 HTR1A NANS MTF2 SLC6A4 MAOA TFAP2B ESR2 TPH1 ESR1 BDNF

Link: https://www.disgenet.org/browser/0/1/0/C0520676
